Organism: Mus musculus
Source: Alliance of Genome Resources disease annotations
Evidence codes: IEA electronic annotation

Associated genes (4):
- S100b (S100 protein, beta polypeptide, neural): marker via orthology, IEA based on S100B (Hsa)
- Ldlr (low density lipoprotein receptor): implicated via orthology, IEA based on LDLR (Hsa)
- Tnf (tumor necrosis factor): implicated via orthology, IEA based on TNF (Hsa)
- Eno2 (enolase 2, gamma neuronal): marker via orthology, IEA based on ENO2 (Hsa)

Disease: migraine without aura
A migraine that is characterized by migraine headaches that are not accompanied by an aura.
Identifier: DOID:12783
Synonyms: Common Migraine; Common Migraines; MGOA
Parent terms: is a migraine
